Toll-like receptor 1-Toll-like receptor 2 protein complex (GO:0035354)
Rattus norvegicus, miEAA, GO Annotations indirect mature

microRNAs (2):
rno-miR-144-3p, rno-miR-344b-1-3p
